# negative regulation of centriole replication

Organism: Bos taurus
Source: Gene Ontology annotations
Aspect: biological process
Evidence codes: IEA electronic annotation

Any process that stops, prevents, or reduces the frequency, rate or extent of centriole replication.

Genes annotated directly: involved in, IEA (4):
KAT2A, KAT2B, SAXO6, RBM14

Identifier: GO:0046600
Synonyms: down regulation of centriole replication; down-regulation of centriole replication; downregulation of centriole replication
Parent terms: is a negative regulation of centrosome duplication; is a regulation of centriole replication; is a negative regulation of organelle assembly
Regulates: negatively regulates centriole replication
